decreased duration of protein localization to medial cortical node
Schizosaccharomyces pombe, PomBase single-locus phenotype annotations

A cell phenotype observed in the vegetative growth phase of the life cycle in which one or more proteins is localized to the medial cortical nodes for a shorter time than normal.

Identifier: FYPO:0007575
Synonyms: decreased duration of protein localisation to cytokinetic nodes; decreased duration of protein localisation to medial cortical dot; decreased duration of protein localisation to medial cortical node; decreased duration of protein localization to medial cortical node during vegetative growth; decreased duration of protein localization to medial cortical nodes; reduced duration protein localization to medial cortical node
Parent terms: is a abnormal protein localization to medial cortical node

Genes whose perturbation gives this phenotype (1):
- cdc16 (two-component GAP Cdc16): cdc16-116 (amino_acid_mutation, Not assayed or wild type, microscopy) PMID:25501814
